Organism: Homo sapiens
Source: Enrichr library Jensen DISEASES
Set type: genes associated with a disease
Resource: http://diseases.jensenlab.org/

Genes (13):
- ALDH2 (aldehyde dehydrogenase 2 family member)
- ANKRD44 (ankyrin repeat domain 44)
- B9A002
- BET1L (Bet1 golgi vesicular membrane trafficking protein like)
- CNNM2 (cyclin and CBS domain divalent metal cation transport mediator 2)
- EDNRA (endothelin receptor type A)
- GPR137B (G protein-coupled receptor 137B)
- PLCL1 (phospholipase C like 1 (inactive))
- RBBP8 (RB binding protein 8, endonuclease)
- RP1 (RP1 axonemal microtubule associated)
- SF3B1 (splicing factor 3b subunit 1)
- SOX17 (SRY-box transcription factor 17)
- STARD13 (StAR related lipid transfer domain containing 13)

Gene set: Intracranial aneurysm
